Organism: Homo sapiens
Source: miEAA, NPInter precursor

microRNAs (3):
- hsa-mir-448
- hsa-mir-137
- hsa-mir-32

microRNA set: NONHSAG049919
